microRNA set: mir-190
Species: Sus scrofa
Database: miEAA, miRBase Family precursor

microRNAs (2):
ssc-mir-190a, ssc-mir-190b
